GO term: sn-glycerol 3-phosphatase activity
Species: Rattus norvegicus
Database: Gene Ontology annotations
Description: Catalysis of the reaction: H2O + sn-glycerol 3-phosphate = glycerol + phosphate.
Identifier: GO:0043136
Parent terms: is a phosphatase activity
Aspect: molecular function
Evidence codes: IBA biological aspect of ancestor; IEA electronic annotation; IMP mutant phenotype; ISO sequence orthology

Genes annotated directly (1):
- Pgp (phosphoglycolate phosphatase): enables, IMP PMID:26755581; IBA; IEA; ISO
